Organism: Escherichia coli K-12 MG1655
Source: iModulonDB, dataset precise1k
Method: independent component analysis of an RNA expression compendium
Expression variance explained: 0.10%

Member genes:
- rluA (b0058): 23S rRNA pseudouridine(746) and tRNA pseudouridine(32) synthase [Translation, ribosomal structure and biogenesis]
- gsiD (b0832): glutathione ABC transporter membrane subunit GsiD [Amino acid transport and metabolism]
- pgi (b4025): glucose-6-phosphate isomerase [Nucleotide transport and metabolism]
- sgrT (b4662): putative inhibitor of the PtsG glucose transporter [Energy production and conversion]

iModulon: pgi KO iModulon
Function: pgi KO
Category: Uncharacterized
